Gene set: Aarskog Syndrome
Species: Homo sapiens
Database: Harmonizome dataset DisGeNET Gene-Disease Associations
Link: https://www.disgenet.org/browser/0/1/0/C0175701
Set type: disease
Association: gene-disease associations curated from genetic association studies
Measurement: genetic association by data aggregation from genome-wide association and other genetic association studies

Genes (40):
- AAAS (aladin WD repeat nucleoporin)
- ACTB (actin beta)
- ARHGEF2 (Rho/Rac guanine nucleotide exchange factor 2)
- ATR (ATR checkpoint kinase)
- BCL2 (BCL2 apoptosis regulator)
- CDC42 (cell division cycle 42)
- CDKN1C (cyclin dependent kinase inhibitor 1C)
- CEP63 (centrosomal protein 63)
- CPAP (centrosome assembly and centriole elongation protein)
- CYP11A1 (cytochrome P450 family 11 subfamily A member 1)
- DECR1 (2,4-dienoyl-CoA reductase 1)
- FGD1 (FYVE, RhoGEF and PH domain containing 1)
- FGD3 (FYVE, RhoGEF and PH domain containing 3)
- FGD5 (FYVE, RhoGEF and PH domain containing 5)
- GH1 (growth hormone 1)
- GLI3 (GLI family zinc finger 3)
- KRAS (KRas proto-oncogene, GTPase)
- LZTR1 (leucine zipper like post translational regulator 1)
- MC1R (melanocortin 1 receptor)
- MC2R (melanocortin 2 receptor)
- MCM4 (minichromosome maintenance complex component 4)
- MRAP (melanocortin 2 receptor accessory protein)
- NNT (nicotinamide nucleotide transhydrogenase)
- PGAM2 (phosphoglycerate mutase 2)
- PLEK (pleckstrin)
- POMC (proopiomelanocortin)
- PTPN11 (protein tyrosine phosphatase non-receptor type 11)
- RAF1 (Raf-1 proto-oncogene, serine/threonine kinase)
- RASGRF1 (Ras protein specific guanine nucleotide releasing factor 1)
- RIT1 (Ras like without CAAX 1)
- SGPL1 (sphingosine-1-phosphate lyase 1)
- SLC2A4RG (SLC2A4 regulator)
- SMOC1 (SPARC related modular calcium binding 1)
- SOS1 (SOS Ras/Rac guanine nucleotide exchange factor 1)
- STAR (steroidogenic acute regulatory protein)
- TARP (TCR gamma alternate reading frame protein)
- TRG (T cell receptor gamma locus)
- TSR2 (TSR2 ribosome maturation factor)
- TXNRD2 (thioredoxin reductase 2)
- TXNRD3 (thioredoxin reductase 3)
